Relations of Homo sapiens NPRL3 in curated interaction databases, through Pathway Commons

NPRL3 interacts with ACSL4 (BioGRID) [PMID 33961781]; AMZ1 (BioGRID) [PMID 33961781]; APPBP2 (IntAct/BioGRID) [PMID 25416956]; AR (BioGRID) [PMID 32814769]; ARHGAP25 (BioGRID) [PMID 26186194]; ARL5B (BioGRID) [PMID 33961781]; ASB13 (BioGRID) [PMID 33961781]; ATF2 (BIND) [PMID 15546613]; ATG7 (BioGRID) [PMID 33961781]; BMT2 (IntAct/BioGRID) [PMID 28514442, 33961781]; CAPN2 (BioGRID) [PMID 33961781]; CARD8 (BioGRID) [PMID 26186194]; CCZ1 (BioGRID) [PMID 33961781]; CCZ1B (BioGRID) [PMID 33961781]; CHIA (BioGRID) [PMID 26186194, 33961781]; CIB2 (BioGRID) [PMID 33961781]; CPNE9 (BioGRID) [PMID 33961781]; CTPS2 (BioGRID) [PMID 33961781]; D2HGDH (BioGRID) [PMID 33961781]; DDX11 (IntAct/BioGRID) [PMID 28514442]; DDX19B (BioGRID) [PMID 33961781]; DEPDC5 (IntAct/DIP/BioGRID) [PMID 23723238, 25263562, 25366275, 28199306, 28199315, 33961781]; DUSP16 (BioGRID) [PMID 33961781]; E2F4 (BIND) [PMID 11799067, 15525513, 15782160]; EEF1AKMT2 (BioGRID) [PMID 33961781].
NPRL3 interacts with EEF1AKMT3 (BioGRID) [PMID 33961781]; ESR1 (BIND) [PMID 15345050]; FEM1B (BioGRID) [PMID 32941802]; FHL3 (IntAct/BioGRID) [PMID 25416956]; GLA (BioGRID) [PMID 33961781]; H3-4 (BIND) [PMID 16025112]; HSPA2 (BioGRID) [PMID 33961781]; INF2 (BioGRID) [PMID 33961781]; ITFG2 (BioGRID) [PMID 33961781]; JUN (BIND) [PMID 15546613]; KLHL34 (BioGRID) [PMID 33961781]; KPTN (BioGRID) [PMID 28199306, 33961781]; KRT2 (BioGRID) [PMID 33961781]; LAMP1 (IntAct/BioGRID) [PMID 28199306, 28199315]; LRP1 (IntAct/BioGRID) [PMID 28514442, 33961781]; LYPD4 (IntAct/BioGRID) [PMID 28514442, 33961781]; MAP2K2 (BioGRID) [PMID 33961781]; MAX (BIND) [PMID 12808131]; MIOS (IntAct) [PMID 28199315]; MTR (BioGRID) [PMID 33961781]; NPRL2 (IntAct/DIP/BioGRID) [PMID 19521502, 23723238, 25366275, 27684187, 28199306, 28199315 and 2 more]; NSUN5P1 (BioGRID) [PMID 33961781]; OC90 (BioGRID) [PMID 33961781]; PIGU (BioGRID) [PMID 33961781]; PLEKHM1 (IntAct/BioGRID) [PMID 33452816].
NPRL3 interacts with POLR2A (BIND) [PMID 15899964]; PPARD (BioGRID) [PMID 33961781]; PRKN (BioGRID) [PMID 35256949]; RBL2 (BIND) [PMID 15525513]; RCCD1 (BioGRID) [PMID 33961781]; RFXANK (BioGRID) [PMID 33961781]; RRAGA (BioGRID) [PMID 25936802, 26582740, 28199306]; RRAGC (BioGRID) [PMID 28199306]; RRAGD (BioGRID) [PMID 26582740]; SCGB2A2 (BioGRID) [PMID 33961781]; SCGN (IntAct/BioGRID) [PMID 26186194, 28514442, 33961781]; SEC13 (IntAct) [PMID 28199315]; SEH1L (IntAct) [PMID 28199315]; SESN2 (IntAct/BioGRID) [PMID 25263562, 28199315]; SESN3 (IntAct/BioGRID) [PMID 25263562]; SF3B3 (BioGRID) [PMID 33961781]; SP1 (BIND) [PMID 3040262]; SPRYD7 (BioGRID) [PMID 33961781]; SULT1C4 (BioGRID) [PMID 33961781]; SWSAP1 (BioGRID) [PMID 33961781]; SZT2 (IntAct/BioGRID) [PMID 28199306, 28199315]; TAF1 (BIND) [PMID 12808131, 15899964, 15988478]; TFAP2A (BIND) [PMID 3040262]; THTPA (BioGRID) [PMID 33961781]; TOP3B (BioGRID) [PMID 35748872].
NPRL3 interacts with TP53 (BioGRID) [PMID 20308539]; TP63 (BioGRID) [PMID 20308539]; TP73 (BioGRID) [PMID 20308539]; TRIM25 (BioGRID) [PMID 29117863]; TUBB (BioGRID) [PMID 33961781]; TUSC2 (BioGRID) [PMID 33961781]; WDR24 (IntAct/BioGRID) [PMID 23723238, 25263562, 28199306, 28199315]; WDR59 (IntAct/BioGRID) [PMID 25263562, 28199306, 28199315]; WRAP53 (BioGRID) [PMID 33961781]; WRAP73 (BioGRID) [PMID 33961781]; YBX1 (BIND) [PMID 15750632]; ZEB1 (BIND) [PMID 15674322]; ZNF414 (BioGRID) [PMID 26186194, 33961781]; ZNG1A (BioGRID) [PMID 33961781].
NPRL3 is in a complex with DEPDC5 (IntAct/CORUM) [PMID 14681455, 23723238]; MIOS (CORUM) [PMID 23723238, 28199315]; NPRL2 (IntAct/CORUM) [PMID 14681455, 23723238, 28199315]; SEC13 (CORUM) [PMID 23723238, 28199315]; SEH1L (CORUM) [PMID 23723238, 28199315]; SZT2 (CORUM) [PMID 28199315]; WDR24 (CORUM) [PMID 23723238, 28199315]; WDR59 (CORUM) [PMID 23723238, 28199315].